microRNA set: Cytomegalovirus Retinitis
Species: Homo sapiens
Database: miEAA, HMDD precursor

microRNAs (1):
- hsa-mir-217
